Compound: eribulin
Species: Homo sapiens
Database: DrugCentral

Targets (9):
- TUBB (tubulin beta class I): inhibitor; mechanism of action; pIC50 8.23; tumour-associated antigen
- TUBB1 (tubulin beta 1 class VI): inhibitor; mechanism of action; pIC50 8.23; tumour-associated antigen
- TUBB2A (tubulin beta 2A class IIa): inhibitor; mechanism of action; pIC50 8.23; tumour-associated antigen
- TUBB2B (tubulin beta 2B class IIb): inhibitor; mechanism of action; pIC50 8.23; tumour-associated antigen
- TUBB3 (tubulin beta 3 class III): inhibitor; mechanism of action; pIC50 8.23; tumour-associated antigen
- TUBB4A (tubulin beta 4A class IVa): inhibitor; mechanism of action; pIC50 8.23; tumour-associated antigen
- TUBB4B (tubulin beta 4B class IVb): inhibitor; mechanism of action; pIC50 8.23; tumour-associated antigen
- TUBB6 (tubulin beta 6 class V): inhibitor; mechanism of action; pIC50 8.23; tumour-associated antigen
- TUBB8 (tubulin beta 8 class VIII): inhibitor; mechanism of action; pIC50 8.23; tumour-associated antigen
